altretamine
Homo sapiens, DSigDB

Evidence: approved drug, ChEMBL activity

Targets (1):
- CYP1A2 (cytochrome P450 family 1 subfamily A member 2): AC50 1995.26 nM
